GO term: microtubule nucleation
Species: Saccharomyces cerevisiae S288C
Database: Gene Ontology annotations
Description: The process in which tubulin alpha-beta heterodimers begin aggregation to form an oligomeric tubulin structure (a microtubule seed). Microtubule nucleation is the initiating step in the formation of a microtubule in the absence of any existing microtubules ('de novo' microtubule formation).
Identifier: GO:0007020
Parent terms: is a microtubule cytoskeleton organization; part of microtubule polymerization
Child terms with annotated genes: microtubule nucleation by microtubule organizing center (1)
Aspect: biological process
Evidence codes: IBA biological aspect of ancestor; IDA direct assay; IEA electronic annotation; IMP mutant phenotype

Genes annotated directly (10):
- BIK1 (Bik1p): acts upstream of or within, IMP PMID:33752231
- BIM1 (microtubule-binding protein BIM1): acts upstream of or within, IMP PMID:33752231
- IRC15 (Irc15p): involved in, IDA PMID:19285398
- KIP3 (tubulin-dependent ATPase KIP3): acts upstream of or within, IMP PMID:33752231
- SPC72 (gamma-tubulin complex subunit SPC72): involved in, IMP PMID:18573877
- SPC97 (gamma-tubulin-complex subunit SPC97): involved in, IDA PMID:11950928; IDA PMID:24842996; IEA; IBA
- SPC98 (Spc98p): involved in, IDA PMID:11950928; IDA PMID:24842996; IEA; IBA
- STU2 (Stu2p): acts upstream of or within, IMP PMID:33752231
- TUB4 (gamma-tubulin): involved in, IDA PMID:11950928; IDA PMID:24842996; IEA; IBA
- VIK1 (Vik1p): acts upstream of or within, IMP PMID:33752231
